Organism: Arabidopsis thaliana
Source: Gene Ontology annotations
Aspect: biological process
Evidence codes: IEP expression pattern; IMP mutant phenotype

Genes annotated directly (3):
- MYB72 (myb domain protein 72): involved in, IMP PMID:18088336; IMP PMID:24278034
- ZIP3 (zinc transporter 3 precursor): involved in, IEP PMID:39930616
- ZIP5 (zinc transporter 5 precursor): involved in, IEP PMID:39930616

Further genes annotated to more specific terms (2):
HMA1 MTPA2

GO term: stress response to zinc ion
Any process that results in a change in state or activity of a cell or an organism (in terms of movement, secretion, enzyme production, gene expression, etc.) as a result of a disturbance in organismal or cellular homeostasis caused by a zinc ion stimulus.
Identifier: GO:1990359
Synonyms: response to zinc ion stress
Parent terms: is a response to zinc ion; is a stress response to metal ion
Child terms with annotated genes: detoxification of zinc ion (2)
